Set: alpha-amino acid metabolic process (GO:1901605)
Species: Drosophila melanogaster
Database: FlyEnrichr library GO Biological Process 2018
Set type: genes annotated to a Gene Ontology biological process

Genes (11):
Cbs, cd, CG1764, Oat, CG17896, ry, CG9547, Iyd, v, Hmgcl, cn
